Disease: follicular thyroid carcinoma
Species: Mus musculus
Database: Rat Genome Database disease ontology annotations
Description: A differentiated thyroid gland carcinoma that has material basis in follicular cells.
Identifier: DOID:3962
Synonyms: follicular adenocarcinoma; follicular adenocarcinomas; follicular adenocarcinoma, well differentiated; follicular carcinoma; follicular carcinoma of the thyroid gland; follicular thyroid carcinomas
Parent terms: is a differentiated high-grade thyroid carcinoma
Child terms with annotated genes: oncocytic carcinoma of the thyroid (3)
Evidence codes: IAGP association of genotype and phenotype; ISO sequence orthology

Genes annotated directly (9):
- Dicer1 (dicer 1, ribonuclease type III): ISO from ClinVar PMID:17920623
- Kras (Kras proto-oncogene, GTPase): ISO from CTD PMID:27440272
- Minpp1 (multiple inositol polyphosphate histidine phosphatase 1): ISO from ClinVar
- Msh2 (mutS homolog 2): ISO from ClinVar PMID:25741868
- Nras (Nras proto-oncogene, GTPase): ISO from ClinVar PMID:12727991
- Polg (polymerase (DNA directed), gamma): ISO from ClinVar PMID:21880868
- Prkar1a (protein kinase, cAMP dependent regulatory, type I, alpha): IAGP from MouseDO
- Pten (phosphatase and tensin homolog): IAGP from MouseDO
- Thrb (thyroid hormone receptor beta): IAGP from MouseDO; ISO from CTD PMID:27440272

Further genes annotated to more specific terms (3):
Cbx7, Ndufa13, Psmb9
